DDX19A
Homo sapiens, Harmonizome dataset Pathway Commons Protein-Protein Interactions

DEAD (Asp-Glu-Ala-Asp) box polypeptide 19A.  (NCBI Entrez Gene Database, 55308)

Link: http://www.ncbi.nlm.nih.gov/gene/55308
Set type: interacting protein
Association: protein-protein associations from low-throughput or high-throughput protein-protein interaction data
Measurement: association by data aggregation

Genes (751):
ABCF1, ABCF3, ACACA, ACIN1, ACTB, ACTL6A, ACTR1A, ACTR2, ADNP, AFG2A, AFG2B, AHNAK, AKAP8, ANAPC1, ANAPC2, ANAPC7, ANLN, ANXA11, ANXA7, AP1B1, AP3B1, APBB1IP, API5, AQR, ARAP1,
ARCN1, ARF4, ARF5, ARFGEF2, ARFIP1, ARGLU1, ARHGEF1, ARHGEF2, ARID1A, ATM, ATR, ATRX, AURKA, AURKB, BABAM1, BAZ1A, BCAS2, BCL11B, BCL7C, BCLAF1, BDH1, BID, BLM, BRD2, BRD4,
BRD7, BRD8, BRIX1, BTAF1, BUB1, BUB1B, BUB3, BZW1, BZW2, CAND1, CAPG, CAPZA1, CARD10, CCNB1, CCNT1, CCT2, CCT3, CCT4, CCT5, CCT6A, CCT7, CCT8, CDC16, CDC20, CDC23,
CDC27, CDC5L, CDC73, CDK1, CDK12, CDK3, CDK9, CDKN2AIP, CEP57, CHD1L, CHD3, CHD4, CHD7, CHD8, CHEK1, CHERP, CKAP5, CLASP1, CLINT1, CLP1, CNOT1, CNOT10, CNOT12, CNOT3, COPA,
COPB1, COPB2, COPG1, COPG2, COPS3, COPS5, COPS6, CPNE3, CPSF1, CPSF2, CPSF3, CPSF4, CPSF7, CSE1L, CSK, CSTF3, CTNNA1, CTNND1, CTTN, CUL1, CWC15, DCTN1, DCTN2, DDB1, DDX1,
DDX17, DDX19B, DDX21, DDX23, DDX39A, DDX39B, DDX3X, DDX41, DDX42, DDX46, DDX47, DDX5, DDX6, DEPDC7, DHX15, DHX8, DHX9, DIAPH1, DIAPH3, DIDO1, DMAP1, DNAJA1, DNAJC13, DNM1L, DNM2,
DOCK1, DOCK2, DOCK5, DOCK8, DPF2, DRG1, DSP, DTYMK, DYNC1H1, DYNC1LI1, DYNC1LI2, EBNA1BP2, ECT2, EDC4, EEF1A1, EEF1A1P5, EEF1A2, EEFSEC, EFTUD2, EHD1, EHD4, EHMT1, EIF2B4, EIF2D, EIF2S1,
EIF2S2, EIF2S3, EIF3B, EIF3E, EIF3G, EIF3H, EIF3I, EIF3L, EIF4A1, EIF4A2, EIF4A3, EIF4G2, EIF5B, ELAVL1, ELF2, ELP1, ENAH, EPB41L3, EPPK1, EPS8L2, ERAL1, ERCC1, ERCC6L, ETF1, ETV6,
EWSR1, EXOC1, EXOC2, EXOC3, EXOC4, EXOC5, EXOC7, EXOSC10, EXOSC6, FAF1, FANCD2, FANCI, FASN, FEN1, FERMT1, FHOD1, FIP1L1, FUBP1, FUS, FYTTD1, G3BP2, GAPDH, GATAD2A, GATAD2B, GCN1,
GEMIN4, GEMIN6, GMPS, GNA14, GNAS, GNB3, GOLGB1, GPS2, GSDME, GSPT1, GTF2I, GTF3C1, GTF3C2, GTF3C3, GTF3C4, GTF3C5, GTPBP1, GTPBP4, GULP1, H2AC12, H2AC13, H2AC14, H2AC19, H2AC20, H2AC25,
H2AC4, H2AC6, H2AC7, H2AJ, H2BC12, H2BC12L, H2BC13, H2BC14, H2BC15, H2BC18, H2BC5, H2BC7, H2BC9, H3-3A, H3-4, H3C15, H3C2, H4C6, HAUS7, HBS1L, HDAC1, HDAC2, HDAC6, HDLBP, HELLS,
HIC2, HIP1R, HIRA, HLTF, HMGB3, HNRNPA0, HNRNPA1, HNRNPA2B1, HNRNPA3, HNRNPAB, HNRNPC, HNRNPD, HNRNPF, HNRNPH1, HNRNPK, HNRNPM, HNRNPR, HNRNPU, HSP90AA1, HSP90AB1, HSP90B1, HSPA12A, HSPA5, HSPA6, HSPA8,
HSPB1, HSPD1, HTATSF1, HUWE1, IK, ILF2, ILF3, ILK, INTS1, INTS12, INTS13, INTS3, INTS6, INTS8, IPO5, IPO7, IPO9, IQCB1, IQGAP1, IRS4, ITPK1, KANSL1, KDM1A, KHDRBS1, KIF11,
KIF21A, KIF27, KIF2C, KIF4A, KIFBP, KMT2D, KNL1, KPNA1, KPNA2, KPNB1, KTI12, LAS1L, LDLRAP1, LENG9, LIG4, LIMS1, LMNA, LMO7, LRRC1, LRRC40, LRRC47, LRWD1, LUC7L2, MACF1, MAD1L1,
MAGED2, MAGEE2, MAP2K2, MAP2K3, MAP2K4, MAP2K7, MAP7, MARK2, MATR3, MAX, MBD3, MDFI, MDN1, MED12, MED12L, MED16, MED4, MELK, METTL13, MIF4GD, MLH1, MLKL, MORF4L1, MORF4L2, MPP2,
MRE11, MSH2, MSH6, MTA2, MTA3, MTREX, MVP, MYBBP1A, MYH9, MYO15B, NACC1, NAT10, NBN, NCAPD2, NCAPG, NCAPH, NCOR1, NCOR2, NDC80, NELFB, NELFCD, NF1, NFIC, NFKB2, NIBAN2,
NIPBL, NOLC1, NONO, NPM1, NR2C2, NR2F2, NR2F6, NRG1, NSF, NSUN5, NUCLEOLIN, NUDC, NUDT21, NUF2, NUP107, NUP153, NUP155, NUP37, NUP50, NUP93, NXF1, OLA1, ORC2, ORC3, OXSR1,
PABPC1, PABPN1, PAK1, PAK4, PARP1, PARP4, PARVA, PARVB, PAXIP1, PBRM1, PCBP1, PCBP2, PCF11, PCNT, PDCD6IP, PDLIM7, PELO, PELP1, PFKM, PFKP, PHGDH, PICALM, PIK3R4, PKN2, PKP3,
PLAA, PLEC, PLK1, PLRG1, PML, PNN, POGZ, POLD1, POLE, POLR1C, POLR2A, POLR2E, POLR3D, POLR3E, PPFIA1, PPM1D, PPP1CA, PPP2R1A, PPP2R1B, PRCC, PRKAG1, PRKDC, PRP4K, PRPF19, PRPF3,
PRPF40A, PRPF6, PRPF8, PSMC1, PSMC2, PSMC3, PSMC4, PSMC5, PSMC6, PSMD1, PSMD11, PSMD12, PSMD13, PSMD2, PSMD3, PSTPIP2, PTBP1, PTBP2, PTBP3, PUF60, PUM1, PUM2, PURA, PWP1, RACGAP1,
RAD18, RAD21, RAD50, RAE1, RALY, RANBP2, RANGAP1, RAVER1, RBBP4, RBBP5, RBBP7, RBM10, RBM14, RBM15, RBM17, RBM39, RBM4, RBM45, RBM7, RBMX, RCOR1, RFC2, RFC3, RFC4, RFC5,
RFX1, RFX5, RIF1, RING1, RIOK1, RNF130, RNF17, RNF2, RNF32-DT, ROCK2, RPL12, RPL13, RPL19, RPL22, RPL23A, RPL24, RPL3, RPL31, RPL36, RPL4, RPL7A, RPL8, RPLP0, RPS13, RPS14,
RPS18, RPS19, RPS25, RPS3, RPS6KA4, RPS6KB2, RTCB, RUVBL1, RUVBL2, RXRB, SART1, SCAF8, SCRIB, SCYL2, SEC16A, SEC23A, SEC23B, SEC24C, SEC31B, SEH1L, SENP3, SEPTIN7, SEPTIN9, SETX, SF3A1,
SF3A2, SF3A3, SF3B1, SF3B2, SF3B3, SF3B4, SFI1, SFPQ, SHC1, SHOC2, SHROOM3, SIN3A, SLC25A10, SLC25A5, SLC25A6, SMARCA2, SMARCA5, SMARCAD1, SMARCB1, SMARCC1, SMARCC2, SMARCD1, SMARCE1, SMC1A, SMC2,
SMC3, SMC4, SMCHD1, SMN2, SNAPC4, SND1, SNRNP200, SNRNP40, SNRNP70, SNRPA, SNRPA1, SNRPB2, SNRPD1, SNRPD3, SNRPE, SNUPN, SNW1, SNX12, SNX2, SPEN, SPTAN1, SPTBN1, SQSTM1, SREK1, SRP19,
SRP54, SRP68, SRP72, SRRM1, SRRM2, SRSF1, SRSF11, SRSF2, SRSF3, SRSF4, SRSF5, SRSF6, SRSF7, SSUH2, STAB1, STAG1, STAG2, STAT3, STK24, SUGT1, SUMO1, SUPT16H, SUPV3L1, SYMPK, SYNCRIP,
TAF12, TAF15, TAF5L, TAF9, TANC2, TAOK1, TARDBP, TBL1XR1, TCP1, THAP1, THOC1, THOC2, THRAP3, TIAL1, TIMM50, TLN1, TLN2, TMOD3, TMPO, TNFAIP2, TNPO1, TOX4, TPR, TPX2, TRAP1,
TRIM21, TRIM27, TRIM28, TRIP12, TRIP13, TRMT1L, TRRAP, TRUB1, TSG101, TTK, TUBA1C, TUBA3E, TUBA4A, TUBB, TUBB1, TUBB3, TUBB4B, TUBG1, TUBGCP2, TUBGCP3, TUBGCP4, TUFM, TWF1, U2AF1, U2AF2,
U2SURP, UBA5, UBC, UBE2M, UBE2N, UBE2Q1, UBE2S, UBL4A, UBN1, UCHL5, UMPS, UNC45A, UPF1, UPF2, USO1, USP10, USP24, USP39, USP47, USP48, USP7, USP9X, VASP, VIM, VPS33A,
VPS33B, VPS36, VPS51, VRK1, WAPL, WDR18, WDR33, WDR5, WIZ, WRNIP1, XPO1, XPO5, XPO6, XRCC6, XRN2, YBX3, YEATS4, YLPM1, YTHDC2, YWHAE, YY1, ZBTB7C, ZC3HC1, ZMYM3, ZNF326,
ZNF638
